CSNK2A2 (casein kinase 2 alpha 2)
Homo sapiens, KEA3, PIPs library

Content: binding partners predicted by PIPs

Interacting proteins (39):
- UBE2G1 (ubiquitin conjugating enzyme E2 G1)
- RGS20 (regulator of G protein signaling 20)
- NFASC (neurofascin)
- PRKAG2 (protein kinase AMP-activated non-catalytic subunit gamma 2)
- WASL (WASP like actin nucleation promoting factor)
- AQP1 (aquaporin 1 (Colton blood group))
- DVL2 (dishevelled segment polarity protein 2)
- DDX17 (DEAD-box helicase 17)
- UTP18 (UTP18 small subunit processome component)
- CLTA (clathrin light chain A)
- CSNK2A1 (casein kinase 2 alpha 1)
- CREB1 (cAMP responsive element binding protein 1)
- EEF1B2 (eukaryotic translation elongation factor 1 beta 2)
- HDAC1 (histone deacetylase 1)
- PAF1 (PAF1 component of Paf1/RNA polymerase II complex)
- AQP2 (aquaporin 2)
- EIF4G3 (eukaryotic translation initiation factor 4 gamma 3)
- CALM2 (calmodulin 2)
- POLE (DNA polymerase epsilon, catalytic subunit)
- PPP1R2 (protein phosphatase 1 regulatory inhibitor subunit 2)
- PTPN2 (protein tyrosine phosphatase non-receptor type 2)
- PDCD11 (programmed cell death 11)
- PTPRS (protein tyrosine phosphatase receptor type S)
- ABCA4 (ATP binding cassette subfamily A member 4)
- SIN3A (SIN3 transcription regulator family member A)
- EGR2 (early growth response 2)
- AQP5 (aquaporin 5)
- MIP (major intrinsic protein of lens fiber)
- RANBP3 (RAN binding protein 3)
- REM1 (RRAD and GEM like GTPase 1)
- ABCA2 (ATP binding cassette subfamily A member 2)
- IQGAP1 (IQ motif containing GTPase activating protein 1)
- MYO10 (myosin X)
- HSPA4L (heat shock protein family A (Hsp70) member 4 like)
- ABCA13 (ATP binding cassette subfamily A member 13)
- DVL3 (dishevelled segment polarity protein 3)
- CALML3 (calmodulin like 3)
- RELB (RELB proto-oncogene, NF-kB subunit)
- CDC34 (cell division cycle 34, ubiquitin conjugating enzyme)
